positive regulation of cell death (GO:0010942)
Rattus norvegicus, miEAA, GO Annotations indirect mature

microRNAs (5):
- rno-miR-203a-3p
- rno-miR-221-3p
- rno-miR-222-3p
- rno-miR-30b-5p
- rno-miR-34a-5p
